# ZNF783 (zinc finger protein 783)

Organism: Homo sapiens
Source: ChEA3 tissue library, fibroblast
Content: genes co-expressed with the factor in samples of this tissue

Co-expressed genes (300):
SNRNP70, CLASRP, ENGASE, MAP3K12, GATD1, ARFGAP1, RBM5, ACIN1, CROCCP2, PLEKHM1P1, SIDT2, FER1L4, LYPLA2P2, GOLGA8A, PKD1P1, CCNL2, GTF2IRD1, USP9YP25, PKD1, CREBZF, MAPK8IP3, HERC2, MAN2C1, RP11-325P15.1, RPL32P26,
LENG8, NUMA1, GOLGA3, GOLGA8N, CTD-2325A15.3, SYMPK, STK11, AHSA2P, KDM4B, CTB-50L17.10, CIRBP, DDX17, RP11-958N24.1, TAOK2, TUBGCP6, ZSWIM8, MLLT6, NOP53, SH2B1, LSM14B, CTC-461H2.2, MTCL1, LONP1, C15orf62, RP5-1163L11.2,
NPIPA1, STAG3L5P, CCDC57, ZNF316, NCKAP5L, TNK2, AP000347.2, EVL, RP11-58C22.1, CICP14, DIDO1, DNAJB2, MECP2, MIB2, AC138969.4, PLCG1, FAM193B, PPP1R13L, CNOT12, CEP164, SH3BP5, SLC35E2B, SPEG, GGA1, KIFC2,
ASXL1, RP5-935K16.2, ATF4, OGT, MBD3, CHMP4B, SMARCC2, SAFB2, VPS13D, WDR90, GPRC5C, TTLL3, PHRF1, DNM2, ATF6B, SRSF5, RP11-321E8.8, MBD6, PIDD1, KATNIP, SBNO2, MEGF8, IDO2, NCBP3, INTS3,
TMEM259, DNAH9, CUL9, COL27A1, RBM39, TAF1, ZBTB40, LLGL1, AL049794.1, SLC26A11, STRN4, COL16A1, WDR81, FNBP4, TNRC18, ING5, ZNF512B, AC011380.8, RP11-1212A22.1, ARHGEF18, CHCHD4P2, CLIP1, EZH1, H6PD, BRD1,
BP-21201H5.1, LAMB2, SLC39A7, PKD1P6, NOD1, SYTL1, SH3BP2, KHDC4, LZTR1, CTC-250P20.1, EEF2, PPP2R3B, AC005351.1, RP11-450H5.3, SESN2, KBTBD12, THUMPD3P1, WTIP, RBPJL, TBC1D10B, BHMT, CACTIN, ZZEF1, KDM2A, KIF7,
AMOTL2, CHD2, HMGN1P19, ARHGEF2, MIGA2, MTA1, ZNF503, SH3GLB2, FLCN, AQP6, GFRAL, NEURL4, DPEP1, TEP1, ADAMTS10, RTEL1, MSL1, CSNK1G2, PTK7, FKBP9, ARHGEF25, RP6-127F18.2, LDB1, CTD-2290C23.2, DDX39B,
KMT2B, MRC2, PTPRS, SBF1, PTPRM, PLEKHH3, GS1-124K5.9, SUGP2, DHX38, DCAF8, RP11-346C16.1, KDM5C, TSPYL2, MATN4, E2F6P3, RBM43P1, SLC12A9, DAZAP1, PPP1R12C, ST3GAL2, PPP1R9B, SSTR2, LAT, OGFR, ZNF273,
MST1, NXPE1, KMT5AP1, TBC1D2B, RAB11FIP3, DMWD, TXNDC11, ABCC5, SPAAR, UPF1, HERC2P2, CTIF, ZXDC, ADAM33, MPV17L, CEP112, OSBPL2, CROCC, HP1BP3, BTBD2, CH17-472G23.4, SGSM2, SLC27A1, FGD2, SZT2,
GIGYF1, RING1, RPTOR, CYTH2, GTPBP2, RP5-1100H13.3, SFPQ, EIF5P1, ARHGAP44, CSPG4P10, ZNF768, PARP6, ATP8B2, GAK, CBX7, TBKBP1, PAN2, RGS12, RPL21P133, OBSL1, ADCY6, ARAP1, OR3A1, TTC7A, SPTAN1,
TYK2, INPPL1, NSUN5P1, CUL7, FXR2, AP005901.1, GTPBP3, MAPT, TRIO, RRBP1, CLDN18, RBSN, UQCRHL, DENND5A, RP11-274B21.12, EVC, MZF1, GTF2F1, COL5A2, ORAI2, RNF40, ZNF282, RUSF1, ZBTB47, F2RL3,
ATXN7L3, RP11-614F17.1, NPM1P41, CACNA1C, HNRNPUL2-BSCL2, JDP2, VEGFA, AKAP8L, MARCHF2, SEMA5A, CHD6, BRD2, REXO1, PKN1, SIK2, LRP1, TJAP1, DOT1L, CD99L2, FKBP8, JMY, NPLOC4, ARHGEF11, ADGRA2, KIF6
